Gene list: ikaros
Organism: Homo sapiens
Source: Harmonizome dataset GeneRIF Biological Term Annotations
Set type: biological term
Association: gene-biological term associations from literature-supported statements describing functions of genes
Measurement: association by literature curation

Genes (20):
- FGFR4 (fibroblast growth factor receptor 4)
- SYK (spleen associated tyrosine kinase)
- SPI1 (Spi-1 proto-oncogene)
- CRBN (cereblon)
- ABL1 (ABL proto-oncogene 1, non-receptor tyrosine kinase)
- CSNK2A1 (casein kinase 2 alpha 1)
- NEWENTRY
- RBPJ (recombination signal binding protein for immunoglobulin kappa J region)
- IKZF1 (IKAROS family zinc finger 1)
- SLC19A1 (solute carrier family 19 member 1)
- PICALM (phosphatidylinositol binding clathrin assembly protein)
- IKZF2 (IKAROS family zinc finger 2)
- TRPS1 (transcriptional repressor GATA binding 1)
- VIPR1 (vasoactive intestinal peptide receptor 1)
- BTK (Bruton tyrosine kinase)
- IKZF3 (IKAROS family zinc finger 3)
- FAAH (fatty acid amide hydrolase)
- STAT4 (signal transducer and activator of transcription 4)
- GATA1 (GATA binding protein 1)
- MLLT10 (MLLT10 histone lysine methyltransferase DOT1L cofactor)
